RBBP4 (RB binding protein 4, chromatin remodeling factor) (part 4 of 5)
Homo sapiens, GTRD 20.06

Method: at least one ChIP-seq meta-cluster of the factor in the promoter, -1000 to +100 bp from the transcription start site

Bound genes, continued:
DNAJB4, RALGAPB, LINC01775, PLSCR3, GFAP, TASOR2, REV3L, ENSG00000259164, LINC00485, FGFRL1, FLT3, KRTAP4-7, DDX39B, TRIM23, AC010761.5, AKAP2, P2RX6, ARHGEF17, PGAP2, AC073283.2, AC051649.1, PBLD, CERK, EPHX1, C1QBP,
CCDC63, TADA2B, LINC02363, AC022784.3, ENSG00000259354, TRPC6P7, TATDN2, ARMCX5-GPRASP2, BUB1B, NR2F1-AS1, INPP5E, SRRT, TRAF3IP2-AS1, LOC105372558, GRPEL1, RPS7P4, PLCXD2, AP1B1, KDELR2, SNX9, DNAJC16, VPS37B, ENSG00000258411, ZC3H7A, POLR3B,
USP54, LERFS, MINPP1, CYBC1, QTGAL, ENSG00000272523, ZBTB21, LRRTM2, GTPBP3, CHCHD7, RNU6-353P, CDK2AP1, TOMM6, ENSG00000205464, TXNL1, HYMAI, H2AZ2, ADGRL1-AS1, EXOC7, TGILR, ENSG00000283528, SUCLG1, ENSG00000272647, AC108136.1, RN7SL774P,
TXN, AL138963.1, ENSG00000226041, YTHDF2, ITPKA, C1orf35, SYNCRIP, MANF, AL021707.5, ZSCAN16, CCDC33, ATG10, TRAPPC13, RNA5S17, BZW2, BIRC3, POLR3D, ZXDC, ENSG00000224680, TMCO4, ENSG00000206828, ASB18, MZF1, MGA, DLG2,
RPL31P23, PRICKLE1, PEX26, AL392089.1, GPC6, UBXN1, BCAS1, SLC35D1, PSMC6, VPS36, TUBA1A, H3C12, TBC1D17, H3C11, TMEM121B, LIMS2, ENSG00000224093, USP53, FLVCR2, PNN, ARHGAP42, ZNF444, DHH-AS1, LINC00910, EPB41L4A-DT,
UNC119, STK17B, PIEZO1, PYCARD-AS1, DNASE2, LURAP1, ENSG00000277922, RNF25, VDAC3, ENSG00000274414, P2RY6, SZT2, DERL2, STX17, UBTD1, ENSG00000233868, RGS3, LINC00539, AL157888.1, CDH18, ENSG00000282278, ENSG00000198948, RUNDC1, LRRC52, MIR4458HG,
ENSG00000269118, PNMT, IFITM5, CIAPIN1, PAWR, ENSG00000253852, NT5DC3, CCR10, CRHR1, ENSG00000274167, ENSG00000255507, PDGFA, BCL9, ZBED8, SRCAP, TERC, APPBP2, AL359397.1, AIG1, DTX4, LTB4R2, AC093523.1, CDC37, ENSG00000272677, SLF2,
APH1B, RCC1L, PXMP4, MIR3678, C2CD2L, ENSG00000251550, LAMA5, PCOTH, ANKRD17-DT, OPTN, AL117332.1, BCAP29, MIR6090, SOX13, DVL3, AC020978.5, CBFA2T3, AL645608.8, NDUFAF2, PRKCE, PPP1R13L, LOC124905092, PHYHIP, CADPS, RND2,
H2BC7, DYM, AC022001.3, PCLO, LARGE1, MANEA-DT, INPP4B, CLP1, RBPMS, AKIRIN2, PPIH, WDR70, RUMY1, MIR4729, APAF1, ENSG00000216523, TMEM184B-AS1, RTCA, POU6F1, RABL2B, LINC00680, CSTF3-DT, ENSG00000243024, AC011374.1, ACVR2A,
MARK3, ATP6V1C1, ALDH5A1, CPLX2, MYOF, LOC124904642, OGFRL1, AC012645.4, HRCT1, NUMA1, GJB2, ACTR8, CMIP, BCL2L2, TMX4, PLCL1, LIX1, MC4R, AL449423.1, CPPED1, ENSG00000236255, SEC14L5, TMEM179, RFK, AC073050.1,
IP6K2, NOTCH2P1, OSCAR, ENSG00000278513, ZNF589, FOXO3, SLC49A4, TMEM63A, MAZ, TSHZ3, GEMIN8, IPO4, VAPA, PCGF2, PPP2R5A, NOL4L, LINC00839, AC021087.4, LPIN2, CAMK2G, MINK1, SEC14L2, TNPO2, AC108134.2, ICAM3,
TTC7B-AS1, HES1, AP001160.3, SOCS5, HAUS6, TAF1D, ENSG00000258704, HOXD9, PDXP-DT, RSL24D1, ZC2HC1A, PYROXD1, AC243571.2, RNVU1-4, SMIM26, MYO18B, SMUG1, MMACHC, MAPT-IT1, RPL7AP26, MTHFR, SMIM31, EEF1AKMT2, HEATR3, SLC35E4,
CDH23, AL391069.3, ENSG00000270344, OTUD6B, DSTN, AC005342.1, SRRM2-AS1, ENSG00000278180, KRT16P1, CDK16, COASY, EPHA7, CERKL, ZNF19, MFGE8, MAPK11, RNU6-1251P, CHCHD2P5, BBS10, AFF4-DT, PRR5, SESN1, TAF1C, VSIR, SAMD11,
TEX2, NBPF1, AL138762.1, MTPAP, ENSG00000225981, GDF15, IDH2, APBB3, LINC03235, SENP8, LOC102723834, RYR3-DT, PTCH1, LINC01524, CEP350, SPSB3, ENSG00000231160, MPRIP, TSC1, ADCY6, MTHFD1, C5AR1, MEN1, AC100791.3, FGF7,
KARS1, TMEM38A, ENSG00000238287, TSLP, HPS4, PDXK, LRFN4, GALNT18, ENSG00000259054, MTMR14, ZFP36L1, TMEM59, ENSG00000249240, GSPT1, SLC30A5, ENSG00000215464, ZNF408, STYXL1, USP24, CT75, ENSG00000248577, INIP, NUCKS1, ATG16L1, ENSG00000271538,
AQP5-AS1, AC017104.3, NEU4, AC245052.1, INTS6L, GLT8D1, TMEM45A, B3GALT9, DHRS7, NBEA, NDUFV2-AS1, ZNF138, BLOC1S4, IGLJ5, TNNT2, NBPF19, AL390866.1, TSPAN31, CCDC121, HNRNPK, ENSG00000279093, PXN-AS1, ENSG00000228791, KRTAP5-5, ENSG00000255663,
MAGOH, CCDC102A, FAM86JP, ENSG00000267764, COP1, SLC39A13, BHLHE40, CFAP276, VPS50, LOC107986951, ANKRD12, IGF1R, ZNF443, PCNX2, WDR74, ALDOA, ENSG00000197536, ZNF892, ZNF804A, HERPUD2-AS1, PCNX1, THAP5, AIMP1, NDUFA6-DT, NME7,
AC068196.1, RN7SKP114, CERCAM, RNU6-601P, CAMKK1, RGS10, ENSG00000197182, HNRNPDL, HSPA5, RABGGTA, ICA1L, AC121338.2, LOXL1-AS1, CCDC32, ENSG00000214559, TPX2, KCTD20, LINC02098, LINC01679, NDUFAF4, ZMIZ1-AS1, VRK2, ABLIM2, ENSG00000273618, AL357558.1,
ATAD2, CKAP2, LINC00467, PSMB6, MAP3K2-DT, POMT1, TCEAL7, LRIG3-DT, SIRAL1, RSRC2, AC073655.1, TGFB3, RBFOX3, AC015849.2, PCSK9, RPL15, POGZ, MAFA, BCAS2, ENSG00000165121, SPRY2, ARAP2-AS1, LSM14A, ENSG00000236200, RAP2C-AS1,
CPS1, SUSD1, DDX52, AK1, ENSG00000269139, LMO2, HYI, MAP1A, KRT75, ENSG00000258934, ENSG00000222460, TTC39C-AS1, ADCK2, PSG8, CCDC28A-AS1, FAM149B1, TMEM14A, NR2C2, LIN7B, SLC12A5, SNORD55, STRA6, SP1, DIPK1B, AL365356.3,
CAPN5, GREM1, HDLBP, FAM234A, MAGI2-AS3, IDUA, STARD3, MIR6815, TULP2, UROD, RPS13, MARCHF2, EPHA5, LHPP, GADD45B, ENSG00000272853, ZNF791, QRICH1, MOSMO, GEMIN2, PRSS27, TADA1, TMOD3, RPUSD3, LINC02366,
AC090115.1, ACSL1, HDAC2, NRP2, RNA5SP21, ATG4A, ENSG00000214297, AC015795.1, NUB1, IL17RA, VDAC1, OSBPL5, IER3, ZNF385A, AC006116.9, ENSG00000263370, RAD51-AS1, RORA, ENSG00000225216, NKAPD1, ATP1A1-AS1, LOC124904137, SND1-IT1, AC010336.1, HAPSTR1,
SMIM13, AL139286.2, NMB, ENSG00000268750, AC091729.2, TAPT1-AS1, AC009163.6, MRPS22, AC246785.3, H2AC21, KPNA3, FAF2, RAB39A, PTEN, CPAP, PTENP1-AS, HMGB2, CENPT, PPP4R4, SALL1, ENSG00000267383, AL109945.1, PROCA1, SDK2, ENSG00000223797,
COA6, MCAT, METTL2B, HDAC4-AS1, AL360012.1, ZNF626, DESI1, NQO1-DT, ENSG00000280431, AL691403.2, TBCA, PTPRG-AS1, ENSG00000276685, NDC1, TMEM91, ROMO1, MMP19, RPL14, HARS2, NDST2, TSC22D3, ZNF230, LOC105369329, NCOR2, PLSCR4,
ENSG00000258465, CES5A, ENSG00000144785, NOTCH2, LRRIQ3, ENSG00000257808, RPL5, Z98752.4, KRT7, SHF, ZNF274, ATP6V1B2, ENSG00000229204, CZIB, CREB1, FAM32A, ARB2A, COA1, LINC02613, SEC24A, NPL, TCHP, PEX14, AC092920.1, PIGM,
TPD52, SLC31A2, LTAP1, AP001172.2, UBE2E2-DT, HCN1, LRRC41, CREM, CD151, LINC00486, COG5, NSL1, LOC100129434, COQ8B, CELF6, ENSG00000230570, RBM14, ABCG2, CEP57L1, CHRNA9, AC023034.2, ENSG00000215790, ENSG00000253445, ZNF81, CUL4A,
BDKRB2, ASPH, BMP2K-DT, ZNF425, DHDDS, NSMCE4A, TM9SF3, BET1L, SGCG, DXO, FUCA1, MIR4727, EMP2, ALS2, C2CD5, SYNPO2L, AC067817.1, AL356441.1, TOMM70, CHPF, MIR3912, ENSG00000139323, CKAP4, HACL2, GPATCH11,
ZDHHC8, MCU, AC002470.1, GATAD1, AQP5, DACT3-AS1, ELF1, ZDBF2, PIP5KL1, MYBPHL, ATF6B, GTF2F2, PFDN4, LINC01082, NSD1, PPP2R5C, CCDC40, COL6A4P1, EDARADD, SRF, TMEM116, FANCB, H2AC6, LINC03050, ENSG00000273184,
SMCO4, NT5E, AP000757.2, ZBTB41, PXT1, GRK5-AS1, MTFP1, OCIAD1, CCDC89, MED15P9, MIR3181, MTHFD2L, FMO5, ENSG00000283179, PRKCG, STK3, MEIS2, ENSG00000253320, SYDE2, AL590867.1, FNDC3A, CDK1, PPP1R3D, MIR4733, SNTG1,
DENND11, PIGB, SPTB, NOB1, ENSG00000115239, THRA, CCZ1, PRKACA, RNU6-606P, TTC14, GEN1, ENSG00000272894, LOC101929408, LOC124904890, PDE2A, SERINC2, ENSG00000283201, LEFTY2, DRC9, ENSG00000234122, TM6SF1, PPT1, SLC1A5, RAB33B-AS1, EHD4,
AC007250.1, GALK2, RGS5, RC3H1-DT, KDM5A, UFD1, SFXN5, ENSG00000280417, SLC30A7, CARD10, SLC25A39, GCNT1, NIF3L1, SLC25A40, USP31, ENSG00000280755, MIR7153, LOC105372441, ATP6V1G2-DDX39B, CRYBB2P1, AL390816.2, FMNL2, LINC02709, PDIA5, WDR31,
ATP6V0A2, ENSG00000280560, AC012313.9, TOP3A, CLN3, ENSG00000229931, LRRC42, SUCO, LOC100419700, MICOS10, AL139288.1, MPP2, ATP8A1, DIS3L, GIHCG, BAG6, ENSG00000215878, MUL1, METTL2A, FIGNL1, ENSG00000172014, AL606468.1, COMMD3-BMI1, RNVU1-28, KCNJ2,
BOLA3, FPGT, DENND10, CSNK1E, HSPA4L, TYW1, PCYT2, GET3, NOP14, ENSG00000228507, FHAD1, DIPK1C, GNAT1, ZNF793, IGLV1-51, ANXA2R-AS1, AL009181.1, PBX3, JMJD7-PLA2G4B, VPS54, SLC9A6, ORC1, PLD3, ROSSALIND, C10orf67,
LOC124901990, H3P41, KLHL42, HSD3B7, AC006238.1, H2BC26, SCLT1, TOX4, AC127496.4, SYNGR2, RPL7A, RB1, APBB2, ENSG00000270982, GART, FBXO32, LINC02259, AC116312.1, KIF4A, EXT1, ZNF786, DYSF, HS3ST2, CLDN12, MIR1915,
POLR2J, TSTD2, USH1G, HDAC4, ENSG00000280537, MRPS17, GGA3, PRPF18, SNCA, ENSG00000267287, CBX1, NOC2L, GPR180, RBBP6, PDZD7, RPS6KB1, PSMB5, ANTXR2, ZIC2, IRF5, TMEM35B, HECTD1, AMIGO2, AFG3L2, COX6A1,
GPSM2, KRTDAP, DACT2, RNF213-AS1, ENSG00000283010, ANKRD60, SNHG20, ALKBH8, ZKSCAN5, THOC6, SATB1, LRRC34, AC023302.1, LARP4B-DT, DZIP1, PCSK7, GHRHR, SLC35D4, CTNNA1, SPAG17, ENPP7P10, ATP6V0E2-AS1, GRPEL2, LRRC63, ENSG00000251508,
RHEB, FAM222A-AS1, ANKRD54, THOC3, PGLS-DT, PDAP1, ACVR1, LIN37, TESK2, ENSG00000280671, B3GLCT, HSPBP1, TLE5, PGAM1, EIF2AK1, LIMA1, ARL2-SNX15, ENSG00000239985, ENSG00000260678, DNAAF19, SMG8, ENSG00000235280, EEF2, FOXN3, RNU7-169P,
SLC51B, PRP4K, ACAD8, FOXK2, LOC101928188, BEND7, HERC6, TRUB1, ENSG00000213160, C14orf119, NPC1, NUTM2B-AS1, SNORD45C, AMMECR1L, CD9, SNRPF, U7, SRSF11, SLC25A1, SUGP2, COX14, SNX5, AC025766.1, TMUB2, AL513320.1,
PDCD6IP, CEP89, LINC02420, SLC1A3, RASGRP2, MIR4432HG, RPS10, TAP2, IGF2BP2, SMURF2, DFFA, ZNF142, CEP68, ZFP62, RASSF8, GNAO1-DT, STARD10, EIF5, EOLA1, ERI1, INTS7, ENSG00000227838, RINL, AKIRIN1, GLIPR1L1,
CACNA2D4, ADCK5, CACNB4, ENSG00000233860, GCGR, TTC1, SHPK, FBXO34-AS1, HAUS8, PKD1P3, CHST12, EPDR1, UBE2E1, ZNF219, ENSG00000279584, NOTCH2NLA, STIM2-AS1, KCNAB1, PRKAR2A, ZRANB2-DT, CAND1, LL0XNC01-250H12.3, IL12A-AS1, HOTAIRM1, TBX2,
LARS1, FBXO24, RAD51AP1, SLC18B1, REEP5, RBPJ, UTP4, ALG11, CNOT11, ENSG00000259702, VKORC1L1, DAB2, ENSG00000260526, SNRPA1, ZNF329, PPP1R35, ENSG00000253917, ENSG00000266575, CASKIN2, TMEM131L, FBXL7, CFAP58, CSGALNACT2, MTMR9LP, NAP1L1,
SIRPA, CLSPN, GALNT17, MYBPC2, TMX2-CTNND1, KDM4D, TBC1D25, ENSG00000272525, SESN3, ENSG00000218586, AC131934.1, SLC15A4, C8G, LRP10, DAXX, ENSG00000232912, MEA1, KIAA1143, B4GALT4, BMPR1A, PAXIP1-DT, GNB5, ENSG00000241990, SNX25, LINC00327,
BMP2K, IKZF5, EEF2KMT, NTRK3, EFCAB14, PPP2R5D, ENSG00000272410, ATP5F1E, CDCA7, FAM193B, DUSP12, C19orf44, DSCAML1, SMARCC2, RNF216, MTIF3, GLG1, ERBB2, VPS72, CLIP4, SLC38A4-AS1, RPA3, UBOX5, ENSG00000229749, SRCAP-AS1,
ENSG00000260274, MANEAL, PPP2R3B, RMDN1, HK2-DT, CEP63, AC123595.2, GNL3L, SSC5D, DDX60L, ZNF320, PTK6, AL137009.1, RPS29, LTBP3, CNOT12, HIVEP3, TRAK2, ENSG00000215067, TRIM52, MC2R, TMEM138, AGGF1, ENSG00000223884, VPS35,
ENSG00000228485, TMEM252-DT, PSMA2, ENSG00000243501, LOC100422528, LMNTD2, ENSG00000248161, BTBD7, RNF170, NDUFAF5, AC123768.2, MDP1, ENSG00000234699, SNORD38A, ENSG00000279281, AL731577.2, ENSG00000280530, MCOLN2, ETHE1, DDX11L10, GATD3, PRR16, BARD1, NRBP2, TRAM1,
ENSG00000174840, CNBD2, MRPL58, TMEM128, FAM220A, BLTP2, NDNF, HIPK1-AS1, MXI1, AL162591.2, MGAT2, ENSG00000225185, SLC28A2-AS1, TEX22, INO80B, RN7SKP218, PHKG2, INSL6, ZNF384, TTLL7, LSM7, GBA2, VPS11, ENSG00000213888, MYLIP,
HTRA1, NFIX, ENSG00000266824, CCNG1, CBR1, MILIP, CTBS, SPIN3, TLN1, TRAF3, ZNF254, ARK2C, DAG1, PATZ1, WDHD1, ATP6V1G1, ZNG1B, LRIF1, CEBPD, MTMR10, CCNB1, UHMK1, ARL2, YDJC, AL157400.5,
CHST8, TTC39A, SPACA5, ENSG00000266013, HAX1, SDC3, SEPSECS, SLC35A5, STAT2, ROBO1, CTB-30L5.1, KAT7, CIAO3, ETFB, RNA5SP115, NDUFB5, ENSG00000262633, MEGF10, MADCAM1, LCAT, ZHX3, CUL9, LARP6, VAC14, EXTL2,
KANSL2, ABHD5, NFRKB, CEP131, SLIRP-OT1, LHB, NAMPT-AS1, RAB11FIP1, IMP3, CCDC177, TTC39B, SMYD4, ARID2, INF2, NDUFA9, ZBTB5, ZNF25-DT, SERINC4, AC026202.3, MDH2, TMEM198, UTP20, EBF3, SHMT2, LINC00620,
CDK8, TOR1A, ENSG00000280302, RIC8B, MLXIP, RNF38, AC010761.2, RPS5, THEMIS2, LINC01431, LCN10, UNC45B, RPN1, AC026770.1, GGT5, MAGED1, MSRA, LYSMD2, CDK4, GSTP1, MAN1B1-DT, GATAD2B, PUS1, SEC16A, TACO1,
ARFGEF2, EPC1, CTNND1, PGGHG, DPAGT1, RNA5SP200, POLR1A, APBA1, ACAP3, SELENOH, MRPL13, ANKRD40, REXO1, ASF1B, CYP4A22, MYMX, OGDH, H2AC7, HM13-IT1, MRPL49, SLC2A8, KCNK1, IER3IP1, DISP3, ATP6V1B1,
SLC9A1, ARHGAP11B-DT, UFD1-AS1, DHX29, CCZ1B, ENSG00000259712, TAF3, ZNF345, MIR4668, PCDH7, SNORA9, NAP1L4, ENSG00000267047, WEE1, TRMT2A, ENSG00000277782, MRPL43, CIB2, PCYOX1L, UBTD2, EPX, PTENP1, C1orf198, CENPW, VPS33B-DT,
COL2A1, TXNDC5, ENSG00000272772, APOD, CIBAR1, ANP32A, OTUD7A, AC069185.1, LPIN3, VIRMA, NUTF2, ZNF316, OSBPL11, BCL9L, RPRD1A, NDUFC2-KCTD14, AJ009632.1, ZNF850, MKI67, AC008572.1, NDUFA13, PLS1, MICOS13, TERF1, CTPS2,
SAT2, FSIP1, SPECC1L, KCNK10, CDC27, PYURF, SP2, PSMC4, PNPLA8, APEH, ESRRA, RHBDL3, SND1, AP1G1, GADL1, IFT38, AL596188.1, KLF10, RN7SL738P, TGFA, CDK5RAP2, SNHG7, U2AF1, AC110769.2, KIF14,
SLC25A35, SLC24A1, ENSG00000277511, SCPEP1, SMG9, LEF1-AS1, ZNF30, LINC01504, TSEN34, EML1, MSH6, SLC25A24, WDR43, KLC4, EGFR, GCC1, RNU7-55P, MOCS3, MIOS, HOMER2, AC135048.3, MPPED2, ENSG00000251396, BRD9P1, DNMT3B,
GNL1, KIF2A, TLCD4, ENSG00000249112, MRPL37, SSRP1, KSR1, ZBTB7B, TPM2, SLC9A2, KDM5B, ZNF185, LOC105370941, RNA5SP89, AL596094.1, NME2, PKN2, SEMA7A, ZNF326, CDK5, IDS, SKOR1, ASAP2, ENSG00000267653, CCNA2,
FBXW11, ZNF205, WWC2, FTCD, H2AC25, NUS1, DYNC2LI1, ECI2, ENSG00000256206, ZNF460-AS1, ZNF649-AS1, ARHGAP1, AL034548.1, EIF5A, RAP1GAP, SPTSSA, KTN1, LAMB3, BOD1L1, SGK3, DBX1, APBA3, FAM110A, MAP2K1, SRFBP1,
DLG5, TRIP10, DOHH, ANKRD24, ABHD17A, ENSG00000231170, AC091271.1, PRDM16, FITM1, AC020611.2, KRABD2, PGM1, DDR2, FGFR2, LRFN5, GPD1L, MED29, BCL3, ARPC4, ZNHIT6, RNFT1, TMEM9, CLSTN3, ZMYND12, KLHL21,
CYRIA, RAB21, VTA1, ENSG00000248444, SNORA48, RNPC3-DT, ENSG00000266718, AL592494.2, AL353708.3, PCSK2, AKTIP, BTBD3, C1orf50, PXMP2, BASP1, CAPN1-AS1, ENSG00000256742, MCM7, SMARCD2, CDIPTOSP, ERP44, RNU6-1031P, RPS3, ANKRD1, VASH2,
CD276, TMEM25, ORC6, ARMC2, DNHD1, AL683887.1, RNA5SP94, TNNT3, ZBTB35, ENTPD7, CCDC80, TMEM120A, SAP30BP, ENSG00000213344, H1-4, ELFN1-AS1, CFAP61, MISO1, SPATA4, ZNF573, DLL3, PSMD9, GCNT2, ENSG00000268061, TMEM87A,
LBHD1, TFCP2, DUSP7, PPL, SDCCAG8, GADD45A, RNF24, SGMS1, ZNF781, MRPL54, RAG2, MTARC2, ATG9A, VIT, ZNF414, DOLK, BBS9, TOP6BL, MRPL30, CLDN14-AS1, RHOBTB2, TMTC3, LOC392196, PTPRF, PIP4P1,
GATA3-AS1, GPATCH3, ZIK1, COL16A1, AC006299.1, SUMO2, C2orf68, ENSG00000233644, XYLT2, AC079610.1, SMARCA2, ENSG00000258748, LINC01770, RBFOX1, NOL11, COL27A1, ATRNL1, TMEM130, RCBTB2, RPRD1B, ZFAND2A, HCFC1, ARSF, ABCC5-AS1, ENSG00000242337,
NUDT17, P3H1, TLE6, TEX10, AC068724.1, DHRS13, FGF18, MEF2C, ENSG00000255073, SLC25A51, JPH4, MSTO1, ZNF236, AC009097.4, FERMT2, TAOK3, ITPRID2, UBQLN4, SMC6, RNA5SP448, CLPS, CEP162, MIR100HG, ZKSCAN8, ENSG00000236168,
ILF2, QSOX1, TRIO, USP38-DT, KIF23-AS1, ENSG00000270876, LYRM1, GOLPH3L, DUSP14, AL627171.1, TMEM219, IMPACT, CDK5RAP1, CCDC112, PTTG1IP, MSI2, BCAN-AS2, TAF5L, AC084082.1, RN7SKP175, NSRP1, FGF14-AS2, RBM10, SGMS2, LOC124902076,
LAPTM4B, LINC02356, CHROMR, WDTC1, RPS28, SCAPER, CNR1, SLC30A1, ENSG00000267001, HEXD, CTSS, OTUD4, PDE4D, LOC105370792, AL035420.3, TRPM6, ENSG00000269110, DIRC3, ACADVL, ENSG00000234925, PA2G4, SNIP1, COL4A3, STT3A, ENSG00000279742,
RGMA, ENSG00000278922, BCRP4, BFSP1, ENSG00000204709, NKIRAS1, RASAL2, CNOT4P1, TMEM184A, CFAP43, RPF2, ACYP2, CACNA2D3-AS1, AC087289.2, ENSG00000239500, AGAP2-AS1, ENSG00000228432, EID1, CACHD1, PTPN11, ZACN, AL354824.1, HEXA-AS1, OCSTAMP, ARMCX2,
LOC124908058, MPI, C10orf95-AS1, ENSG00000269388, LINC-PINT, KANK3, MRFAP1, MIB2, MKRN2, RCHY1, SMURF1, PHOSPHO1, SLFN5, IRF3, LRP8, ADNP, CHN1, NEB, PICART1, MAP4K1, SVBP, PLK1, CLCF1, SAR1B, TUT1,
MYO18A, ENSG00000249743, USP15, POP1, RBMS3-AS3, RB1-DT, AC007728.3, H4C5, HEYL, FAM66C, BNIP2, MYL3, SLC16A1, ENSG00000158747, SLF1, MTX2, RN7SL521P, IFI16, SMC1A, STEAP1, FHL1, AC069366.2, CRIM1, CHIC2, SLC23A2,
PIGN, EGR3, SLC66A1, INCA1, GALC, ENSG00000272741, UBE2L6, ENSG00000282996, AL161757.3, TCTN1, ENSG00000279901, FBXO9, ECH1, ZWINT, AC040914.1, ENSG00000279939, RDH10-AS1, NDUFC2, ADCY7, ST6GAL1, ENSG00000282728, RNU5E-1, GLP2R, UBE2F, USP48,
ZNF850-DT, ENSG00000243243, U2SURP-AS1, TTC23, LIMD2, STAG3L1, TMEM178B, ITGB1, LOC105371430, ID1, RBM45, RNPEPL1, FAAH, LINC01159, SCAMP1, GTF3C3, SPECC1-DT, LINC02848, CFAP418-AS1, IFNAR2, CYP1B1-AS1, DNM2, ENSG00000283635, AMPH, AVPI1,
RNF139-DT, ZNF271P, CCDC124, ZNF221, CAV2, TMEM121, AAAS, ZNF337-AS1, RUSC1-AS1, RAB3D, ALMS1, RP2, FBXO27, MAST4, TNS3, UQCRC1, RRS1-DT, GRN, CAMK2B, FAR2-AS1, UBAP2L, AL591848.3, PEMT, PCED1A, MIR1208,
CFAP65, ENSG00000263212, CAPZA1, PAXBP1, CDC40, SLC25A28, ZNF213, PCDH15, MITF, MIR4435-2HG, SMG1, RAD18, AKAP1, RHOBTB3, RNA5SP155, FENDRR, VTRNA1-1, PAM16, CBX4, DLGAP1-AS6, PHB2, TFG, HYOU1, B4GALNT3, AFF4,
PPP4R3B-DT, ZNF217, APP-DT, USP33, PRPF38A, YWHAZ, ZNF324, PARP4, COPE, MIR325HG, LYPLAL1, CDKN3, COIL, URGCP, RNASEH1, LIMD1, HEBP2, CCNT1, LYPLA2, AMFR, FLOT1, ENSG00000270969, AL359532.1, SAXO1, DIP2B,
TBCEL, RAB6A, STYXL2, ENSG00000264920, CELF2, PEX16, UNC5A, SLC20A2, ZNF134, PPM1L, CDC34, NDUFA2, ANXA2, ENSG00000245958, C7orf25, RPS20P28, CDKN2A, ZSWIM8, RPEL1, QTRT1, GFI1B, LRRIQ1, AL807740.1, MTM1, LNC-LBCS,
SELENOI, ITSN1, ENSG00000272888, TMEM252, BCL2L13, RFC1, POLA2, CUL3, MSS51, SACM1L, ENSG00000226875, COQ6, RPL23P8, MBOAT2, FOXJ3, CARD14, ENSG00000112541, USP49, MAP4K3, BAZ2B, CCNE1, TIGD7, ENSG00000230337, SF3A3, ENSG00000260213,
ZNF462, CSNK1D, PRAME, DIAPH3, NUBPL, PDIA6, MIR449C, AC104472.1, SOS2, ZNF577, UBE2V1, ATG2B, ENSG00000259088, TBC1D16, FYCO1, ZC4H2, CLGN, SURF2, PSMB10, ENSG00000264538, KCMF1, ENSG00000235151, ZFP90, QSER1, ZNF37A,
SLC22A17, MYO15B, CYP51A1-AS1, SFTA1P, ENSG00000266929, OGA, NAB2, PGP, SMC4, CFAP53, ADAMTS19, RN7SL784P, ENSG00000251439, STK17A, ANKRD20A18P, ENSG00000231920, CCDC144CP, SNRPE, LGALSL, ALDH1A1, PAX2, SCN8A, C2orf42, GTF2IP12, DARS1,
ZNF682, PRRT3, AL138995.1, RNF111, TP53TG5, ENSG00000279446, CELSR3, HMCN1, UBE2L3, ADAM15, LOC101929457, TRMT10C, NOXA1, BAK1, INO80B-WBP1, ANKUB1, PXDNL, ENSG00000269590, GAS7, AC120498.9, OAZ3, C3orf38, MARK1, PHLPP1, SMARCD3,
FAM157A, ARIH1, CDCA8, C1GALT1C1L, ENTPD5, SNRPG, LOC124901355, CTRB1, MIR548H3, FGGY, SPSB1, YIPF2, AC008686.1, COL18A1-AS2, B3GALT5-AS1, CDK12, SORBS1, AC008443.4, DCP2, ITFG2, GLE1, TP53, RPN2, LOC124903567, ENSG00000231188,
LINC00602, ENSG00000259475, PEBP4, DOCK5, DBNDD2, IQGAP2, LINC00665, GFER, ENSG00000200084, RPIA, RPS13P8, ENPP7P4, CCT3, ENSG00000279691, TEX9, ETV2, C2orf92, PPT2, ENSG00000254483, TSR1, ANAPC4, HNRNPA0, ERMAP, TMEM11, HMGCR,
RARS2, CNOT6, MYO15A, RIPK2, FAM219A, ILRUN, ARMCX6, BORA, XRCC6, TUB, BCAT2, CPSF7, DNAJC2, NIFK, PCDHB5, TWF1, TRMT112, MRPS27, DCLRE1C, KRTAP5-14P, FBXW9, CYB5D1, MFN1, MAN2C1, MBNL1-AS1,
ATP1A3, ACBD5, KHDRBS3, PAAF1, FANCD2, ENSG00000235042, MYL6B, ENSG00000240063, C20orf96, ZDHHC13, VCAN, ELMOD2, DOT1L, EIF1B, LRAT, NPC2, CDH24, SNRPF-DT, TPRN, MDFI, ENSG00000280778, RN7SL371P, HRH3, GNA15-DT, CISD1,
SNORD118, STRADB, IGF2BP3, GPNMB, MAP9, SLC4A8-AS1, PRCD, SERHL2, AC025580.3, NME4, AL513314.1, SLC17A8, ENSG00000231154, TMEM65, ADAMTS9, TMEM229A, OTUD3, TSLIG3C, AC114781.2, KIF11, AC092807.3, SHISA2, TBC1D4, VPS9D1, AC022509.4,
WWTR1, AKAIN1, PELO, DDX11-AS1, TRIM25, ENSG00000258752, RHBDD1, MMUT, CSPG4P13, ENSG00000260874, RNY1P1, TMEM268, ODR4, SEC14L1, TIMMDC1, CELSR2, MGC12916, OAF, ZSCAN30, RTF2, SPRED3, NNT, ZNF394, VRK3, ZNF750,
TPRG1, BICRAL, FOSB, SACK1D, ANTKMT, ENSG00000256100, RRAGA, MYPOP, ZNF710, MED9, LMOD1, MPO, SPATA41, NCOA7, ALK, SCNN1D, CRISPLD2, PIGL, KIAA0825, RNF217, CYB5B, NUDT15, EGR2, FASTKD2, TRIM54,
FUBP3, BTF3L4, TBC1D22A, COX19, LRRC52-AS1, RFX4, AC009961.1, CREBZF, ZNF441, WWP2, PPHLN1, PCNA, RPS3A, AL031848.2, HACL1, ABTB1, LOC100505942, AC097532.2, BICRA-AS2, ARFRP1, GPHRB, INPP5F, DAP, RELA, SRM,
NISCH, FRA10AC1, PLA2G6, LOC124907725, SAT1-DT, LINC02112, PDLIM1, RAB5IF, CLIC4, CDC42BPA, ENSG00000186448, CHSY3, SMAD1, SMIM2-AS1, FAM111A-DT, TCP1, LRP2BP, CA11, ENSG00000267827, CWC27, CDC16, ITGA5, YLPM1, ATP8B3, AGPAT3,
CCS, POU3F1, TTF2, RAB37, CDK6-AS1, MED17, STX4, ENSG00000273750, ANKRD36C, POMGNT2, RTN3, INTS9, ECHDC2, MFN2, FZD5, UPK2, DRG2, ABCD1, ZKSCAN7, MIR199A2, ENSG00000180385, GHDC, PITPNM3, MAPRE2, ABCD4,
BMP8A, CPA1, TUBGCP6, KLHDC2, SOCS4, WTAP, ACOT8, LOC107984643, ENSG00000273297, RNASEH2C, ENSG00000271361, AL358790.1, PACRG, ZNF16, OTUD6B-AS1, EIF3F, MIEN1, ZNF101, AC139099.3, NIPBL, FNTB, PUF60, ENSG00000213297, POLI, TRIB2,
CSTPP1, FKBP9, MAP4K1-AS1, ARL16, ALPL, THRB, MKNK1, MEX3B, SLC12A1, TXNDC9, TIMCC, LFNG, SNORC, ENSG00000234336, ENSG00000266441, SLC25A22, ENSG00000250622, AMDHD1, PLEKHG5, FBXL20, SLC26A5, NSD3, ENSG00000249673, FKTN, INTS11,
ENSG00000270177, C15orf40, MKRN1, CARS2, LINC03048, PHF19, TLR4, BACC1, POLQ, SRSF1, H3C4, ATRN, NDUFA10, ENSG00000225173, ENSG00000272721, ZNF578, XRRA1, AL158211.3, PCIF1, MTF1, AP5M1, AC010729.2, FRMD4A, ZDHHC7, DCTN6,
ZNF17, HOXA13, ATP6V1E1, HARBI1, ENSG00000232807, VARS1, PROS1, XPO5, MAD2L1, ENSG00000224579, APOLD1, ADAT1, RNF213, GRIP1, ENSG00000238166, TDP1, GNPDA1, DALRD3, SLC2A10, COMTD1, CDK11A, CLN8-AS1, GSX1, NIPAL3, MCM3AP,
AGBL1, ADCY9, BTF3, H1-5, ASB8, NDUFB3, FKBP7, ITGB3BP, PRKCI, RCC2-AS1, YY1, MPND, ENSG00000229273, LINC03062, BEX2, CLTB, DNAJC19, SLC46A3, DYRK1A, ALKAL2, HNF4G, ENSG00000250299, PPM1H, JPX, ENSG00000259242,
MAGI2, HDGFL3, CABLES1, WDR20, EIF4E2, FNBP1L, DOK3, HECTD4, ZKSCAN3, VSTM2A, RRAGC-DT, DACT1, PABPC5, MERTK, SIK2, SELENOK, CCDC77, LONRF3, ICE2, ARHGEF2, GNAL, GAD2, BAG1, BCAS3, NAT1,
EOLA2-DT, MRRF, CENATAC, MTCL1, ARHGAP29, NOS3, LOC100507053, SYNDIG1, CNPY2, RESP18, MMP24OS, GBA1, TTBK1, C19orf53, CRELD1, TRAF4, DDIT3, UMPS, PRELID3BP5, ENSG00000249069, ABHD17C, SMG7, ZFAND3-DT, TMEM167B, ATF4,
KCTD8, CEP95, ANKS6, ENSG00000243479, TTLL1, ENSG00000229715, ZBTB14, RILPL2, MAST1, GRK3, MAST2, ATP5MJ, NRCAM, ITGB8-AS1, CHD8, EFNB2, LMAN2L, XIAP, MAP3K20, ENSG00000226386, CTU1, PGRMC2, FAM117B, ENSG00000228121, TRAP1,
TOX-DT, ZNF407-AS1, AC009126.1, ZNF587B, DNAH14, ZNF79, RNU6-53P, B4GAT1-DT, CUEDC1, PFDN5, BIN1, CSE1L-DT, CAP2, PGBD4, RPS21-DT, VPS28, PPM1D, UPP2, TMEM258, KMT5C, ARAP1, PKD1P6, TMEM60, PTPRD-AS1, CITED1,
TM7SF3, NOXO1, RND3, COL1A1, OSTM1, LRRC71, LPP-AS2, ENSG00000269145, EOMES, SCAND3, RAMP1, VRK1, CFAP58-DT, AC090409.1, RRAGD, PTK2, SOS1, TICAM2, TREX1, RAD23B, UNC79, ENSG00000226355, TCF7, GNA14-AS1, PARD3B,
MRPS23, AL135905.1, RPLP1, SPECC1L-ADORA2A, ENSG00000261029, CEBPG, ERC2, AL357314.1, ITM2B, FOXJ2, ENSG00000236617, ENSG00000235501, PPP2CB, FBXL19, SPRY4, ALKBH2, INPP1, SNX22, DDX3X, TREM2, TFB2M, DDX42, UBALD2, ENSG00000226570, ARRDC3,
AC138932.5, LIX1L-AS1, ZSCAN22, AL161756.1, LRRC37A3, TKT, LYST, QTRT2, ENSG00000238221, MT-TH, RPL36A-HNRNPH2, GGN, ZNF397, TMPO-AS1, THYN1, COPS8-DT, NFIB-AS1, HRAS, MSANTD3, FBXO15, RBM33, AC007448.3, B9D2, HELB, CFLAR,
DCAF6, AC026726.1, AC051619.6, RNU6-112P, ENSG00000230914, ENSG00000203709, MIR4638, BIRC5, AC007029.1, BLOC1S5, DCUN1D1, THAP4, LMBRD1, NACA4P, ZNF585A, GOLGA2, SCO1, RPL21P18, DUT-AS1, ENSG00000279393, ABAT, ESF1, CACNA1S, C16orf46, MED25,
SRRM3, ACADL, GNAO1, FCHO1, ARL4C, NDUFA8, AL137796.1, POU2F3, GOSR1, ENSG00000261007, LYPD1, NDUFA11, WASHC2FP, PIK3R4, MRPS25, CROCCP3, MLEC, DRC10, TENT5C-DT, SEL1L, CWC22, ZMAT5, CABYR, BSN-DT, TMED3,
NPPC, P2RX7, TMEM87B, ASIC4, LOC101927993, CKS2, PPP1R3B, MECR, FTSJ3, APMAP, KIF3C, NLRP1, AC074286.1, UBB, KLC2, ARL5B, SELENOO, AC005523.1, PLXNB1, AKAP19, ENSG00000105793, NBR2, WDR75, TRIM44, CNOT10,
COPS9, ENSG00000274605, HSPBAP1, E4F1, GPCPD1, M1AP, ACSL3, CHMP2B, RNU6-8, MCM5, CYTIP, CAPZA2, LOC400622, BCL2, PAFAH1B1, CFAP119, ARHGEF3, GALNS, MIR574, ISG20L2, LRRK2, PDCD4, LOC107986277, DMRT2, KRT16P3,
AC009779.5, SHMT1, TUBB, SNX27, SNHG5, PMM1, GLOD4, ZNF816-ZNF321P, AL049874.3, MIR9-3HG, ADRA1A, POPDC2, TMEM117, UBE2Z, ENSG00000234261, MED6, DPY19L1, KCNK7, PYROXD2, ENSG00000230952, NKAIN4, SPAG9, LINC02868, GFI1, HEXIM1,
ENSG00000235205, ENSG00000236818, RAB5B, HENMT1, COMMD5, SPR, AC005229.4, SMG1P3, NPM1, AL161421.1, HERC5, ENSG00000230695, Metazoa_SRP, LARGE1-AS1, CTNNBIP1, NTRK2, C22orf39, AC016876.3, MT-ND5, RALYL, ENSG00000267530, SARS1, PRCP, USP20, CTIF,
PSMA3, ZYG11B, STX16-NPEPL1, ATAT1, ZNF721, PPP1CC, ZNF282, ZKSCAN2-DT, INAFM1, ECHDC1, EBF4, RN7SL822P, RHOC, NKX1-2, HDIP1, MARK2, PRR4, ENSG00000272384, SLC35F5, MRPL20, FTSJ1, BRD10, ARID3B, TTF1, ENSG00000183148,
TFAP4, PRXL2B, GSTZ1, EMC8, ZC3H8, EXOSC9, CD101-AS1, RASA2, ANLN, EIF4ENIF1, EMG1, BDNF, KMT5A, MHENCR, STX5, LINC02981, PSMD2, ENSG00000230630, AKNAD1, CDH26, CDK11B, SUGT1P3, UBE2G2, PRXL2A, TIMP3,
CGNL1, STAU2, NHSL1, UBC, ERLEC1, NARF, AC010547.2, RGS8, GSAP, C8orf82, DPY19L3, SPHK2, RNA5SP283, RAB20, ATXN7, RAB11B-AS1, PPP2R2D, LINC01567, ZNF778, SF3A1, SPATA17, LOC112268270, WDR11-DT, KIZ, SUN1,
BCAR3, AC233266.2, RFX7, LINC01128, TOR1AIP1, DNAJC13, LINC02980, TUSC2, SLC6A6, M6PR, LRRC28, HMOX2, ENSG00000260057, SNAPC3, TSPAN7, ENSG00000237980, CEP83, AL121985.1, ZNF711, CNTD1, B3GNT8, IRS2, MUC6, DENND2B, MIR22HG,
METTL8, ZNF213-AS1, ENSG00000259467, AC106795.3, SASH1, PLK4, EHBP1, PEX12, MYL12B, THBS4, LOC124900372, LUC7L, AL353708.1, ZCCHC8, SVIP, EPN3, ORC2, TIMM21, HACD3, LRRN4, DHX9, GAPVD1, NUTM1, LINC02168, AC090607.5
